Organism: Homo sapiens
Source: DSigDB
Evidence: text mining of abstracts

Genes named with it (35):
- MMP13 (matrix metallopeptidase 13): PMID 21452281, 22726892, 20131256, 20131256, 24817937, 24817937
- HSD17B1 (hydroxysteroid 17-beta dehydrogenase 1): PMID 24413679, 22543333, 22703161, 21144931, 20849586
- MRS2 (magnesium transporter MRS2): PMID 22883080, 19782782, 21735476, 22161686, 22492501, 20485912
- PLXNA3 (plexin A3): PMID 21337919, 20150583, 23572115, 22921752, 22772854, 22989416
- THY1 (Thy-1 cell surface antigen): PMID 21464493, 23997144, 24581848, 20464431, 25013621, 25025563
- CEACAM1 (CEA cell adhesion molecule 1): PMID 21302278, 23997144, 21308775, 22535626, 20881259, 20464431
- IL6 (interleukin 6): PMID 23930718, 20658183, 21640967, 21890511, 22535626, 23581513
- TNFSF11 (TNF superfamily member 11): PMID 24027669, 20533525, 21735475, 22301390, 21308775, 20731768
- CSF2 (colony stimulating factor 2): PMID 23083954, 24027020, 20648202, 21550856, 20499338
- SOX9 (SRY-box transcription factor 9): PMID 20139305, 24389048, 20110324, 21645238, 24934187, 22726892
- DDR2 (discoidin domain receptor tyrosine kinase 2): PMID 20093646, 20693404, 21419761, 21419761, 21419761, 20937710
- BMP2 (bone morphogenetic protein 2): PMID 23420741, 22980542, 23826643, 24972432, 21358468, 21465220
- SMARCA5 (SNF2 related chromatin remodeling ATPase 5): PMID 24571699, 23547492, 21702325, 22692271, 23210416, 24431789
- PTH (parathyroid hormone): PMID 20464378, 22161803, 23842963, 19782782, 22766833, 22161686
- BEST1 (bestrophin 1): PMID 21719985, 19533124, 22053550, 24133531, 21735475, 23329912
- MSC (musculin): PMID 22570220, 21807134, 21872505, 20934693, 23924315, 20490706
- AWAT2 (acyl-CoA wax alcohol acyltransferase 2): PMID 20010313, 23704953, 20093646, 23457189, 24354441, 24354441
- S100A1 (S100 calcium binding protein A1): PMID 23823061, 21600742, 24391913, 22495377, 22495377
- IGLL2P (immunoglobulin lambda like polypeptide 2, pseudogene): PMID 22076647, 22146205, 21133982, 21360260, 19863969
- ALB (albumin): PMID 20870155, 22224170, 24289828, 20710144, 20131256, 24184638
- SPINK1 (serine peptidase inhibitor Kazal type 1): PMID 22295701, 21485185, 22483425, 21192297, 23189291, 21242823
- AIS1: PMID 20630050, 22083838, 20110324, 24297751, 23284303, 24307680
- CD34 (CD34 molecule): PMID 22732809, 24503679, 22543333, 22703161, 21144931, 21464493
- SOX10 (SRY-box transcription factor 10): PMID 20139305, 23362350, 24378534, 21931719, 22527695, 24934187
- INS (insulin): PMID 24552378, 22224170, 23738312, 24051106, 19863969, 20622174
- CXXC1 (CXXC finger protein 1): PMID 22092961, 22040560, 21302278, 21959416, 20077014, 20077014
- CYREN (cell cycle regulator of NHEJ): PMID 20205070, 22782651, 20887793, 21143876, 19763634, 21799087
- IGFBP1 (insulin like growth factor binding protein 1): PMID 19931053, 23543660, 20093646, 23457189, 22224170, 19998242
- IGLL1 (immunoglobulin lambda like polypeptide 1): PMID 23653038, 24427496, 20052724, 21360260, 24755209, 24955281
- BMP7 (bone morphogenetic protein 7): PMID 20445470, 22396311, 21874729, 22408782, 22408782, 21508884
- BTF3P11 (basic transcription factor 3 pseudogene 11): PMID 24551722, 22301390, 24283656, 23327622, 20499338, 21541994
- PAX7 (paired box 7): PMID 22470550, 24934187, 23284303, 22848431, 24307680
- SOST (sclerostin): PMID 24027669, 24027669, 21308775, 21452281, 24114401
- TNF (tumor necrosis factor): PMID 19560377, 20337897, 22581275, 21212999, 23581513, 23106504
- VEGFA (vascular endothelial growth factor A): PMID 23404559, 21959416, 23783533, 20693404, 20622174, 23295034

Compound: Stannic fluoride
